Phenotype: resistance to chemicals: decreased (zinc(2+))
Species: Saccharomyces cerevisiae S288C
Database: Saccharomyces Genome Database phenotype annotations
Parent terms: is a resistance to chemicals: decreased

Genes whose perturbation gives this phenotype (5):
- AFT1 (DNA-binding transcription factor AFT1): null, classical genetics PMID:20695822
- HIP1 (histidine permease): null, classical genetics PMID:9790586
- ANY1 (Any1p): null, classical genetics, zinc dichloride (5mM), growth defect on 5 mM Zn2+, a stressor of endolysosomal transport PMID:40047640
- SOD1 (superoxide dismutase SOD1): null, classical genetics PMID:20695822
- YKE4 (Zn(2+) transporter YKE4): null, classical genetics, respiratory media | elevated temperature (36°C) PMID:16760462
